# THAP11 (THAP domain containing 11)

Organism: Homo sapiens
Source: ChEA3 tissue library, urinary
Content: genes co-expressed with the factor in samples of this tissue

Co-expressed genes (300):
MRPS34, PREB, SNRPB, DDX28, FARSA, POP7, MCRS1, ADISSP, PSMC3, PRELID1, PUF60, CDC34, DHX16, GRK6, THAP7, UBL4A, UBL7, LSM4, ALKBH5, KLHDC3, EMC6, ALYREF, PGP, PDXP, ERI3,
OAZ1, POMGNT2, WDR18, CDK5, FKBPL, MEA1, ATAD3A, IDH3B, PSMD3, INTS5, YDJC, RPUSD1, DDX49, SENP3, VPS25, PPM1G, PPP4C, MDH2, HNRNPF, UBE2S, AAMP, EIF4A3, HNRNPAB, RBM42, WDR46,
APRT, TMEM250, NHP2, MIF, PDCD2L, USP5, DRG1, SSNA1, ARMC6, LAGE3, FBL, EIF5A, SURF2, MIF4GD, CLPP, EXOSC5, IFRD2, SAC3D1, DCTPP1, UBE2M, CCDC22, CSTF2, TTLL12, WRNIP1, VPS72,
KATNB1, CCT7, HDHD5, CSK, RUVBL2, MRM3, MRPL58, UBAC1, BOP1, HTRA2, SNRPC, MRPS7, PSMC4, TUFM, ABT1, POLD2, HSPBP1, MRPS26, EIF3B, NSDHL, PRMT1, NELFE, POLR2E, MRPL38, TIGD3,
RPL18A, MRPL12, MRPL2, NCDN, MAD2L2, BTBD6, PPAN, AURKAIP1, RNF113A, SDHAF1, EIF3I, EIF3G, BYSL, PUSL1, ARF5, ERAL1, NTMT1, FEN1, STOML2, KCTD17, TRMT61A, PRMT5, AIMP2, MLST8, CTU2,
RTCB, SNAP47, ZNF511, DDX54, FRAT2, ZMYND19, PPP1CA, CDK4, DCUN1D5, SGTA, MRPL28, MRPL37, PES1, TMEM121, HAX1, NABP2, HSD17B10, ZNF777, ZSWIM3, B3GALT6, MTFP1, SNRNP25, TRIR, SNRPD3, NAXE,
BCKDK, CD2BP2, FXR2, NOC4L, OXLD1, TUBG1, PEF1, IPO4, MPV17L2, DDX39A, UFSP1, YBX1, SLC39A3, NOC2L, ARF1, SNRPA, TMEM11, SCO2, C1QBP, FZD9, RPL27, LRR1, NUDC, RPS10, DAXX,
BCL2L12, C9orf40, MRPS18A, RPL8, MAP6D1, REXO4, PHF5A, CCDC124, B4GALT2, TMUB1, EXOSC4, STRA13, CDPF1, RPL35, RNF187, NPM3, HNRNPM, PFDN6, BOLA2B, DDX23, DOHH, TOMM40, ZNF768, SLC25A11, EID2,
TMEM203, CLP1, RNASEH2A, CD320, COPS3, TRAP1, SF3B2, B4GAT1, ASF1B, TEDC2, TSEN34, MEPCE, SLC25A5, RPS2, RRP9, UQCC2, NFKBIL1, TBCB, RPP25L, NAA10, ILF2, ELP5, TMEM161A, GTF3C5, POLR3H,
MAP2K2, MRGBP, PSMB4, TAF5, COPRS, RPS15, CYC1, CMC4, UCK1, SHMT2, TIMM29, SYT3, COX5A, MON1A, NDUFAB1, JMJD4, MEN1, XRCC6, PHF23, AATF, SSRP1, CCT3, PPIH, PRPF19, U2AF2,
NME1, KPTN, EIF3D, VARS1, SRSF9, DNTTIP1, PSMB5, HES6, RAD23A, PIH1D1, HGH1, JTB, HIRA, LMAN2, RPA2, ZNF408, DGCR6L, CALM3, STIP1, TIMM13, TMEM177, TIMM17B, POLR2I, UBE2J2, MRPS24,
TAB1, PRDX4, DNAAF5, PSMB1, KEAP1, ZNF48, PSMD8, AP2S1, CHCHD1, ALKBH1, RPP25, R3HCC1, UBB, EFTUD2, MCM2, DNAJC8, THOP1, PHB1, NTHL1, MRPS12, RNF40, CCDC85B, PSMB3, NDUFB11, EMC8
